Organism: Mus musculus
Source: miEAA, NPInter precursor

microRNAs (3):
mmu-mir-122 mmu-mir-34a mmu-mir-421

microRNA set: NONMMUG025511
